GO term: endoplasmic reticulum exit site
Species: Arabidopsis thaliana
Database: Gene Ontology annotations
Description: An endoplasmic reticulum part at which COPII-coated vesicles are produced.
Identifier: GO:0070971
Synonyms: ER exit site; transitional ER
Parent terms: is a cellular anatomical structure; part of endoplasmic reticulum
Aspect: cellular component
Evidence codes: IBA biological aspect of ancestor; IDA direct assay; IPI physical interaction

Genes annotated directly (4):
- SPK1 (guanyl-nucleotide exchange factors;GTPase binding;GTP binding protein): located in, IDA PMID:21109438
- BAG4 (BCL-2-associated athanogene 4): located in, IPI with KAT1 PMID:31451552
- AT4G01810 (Sec23/Sec24 protein transport family protein): is active in, IBA | located in, IDA PMID:29390074
- AT2G27460 (sec23/sec24 transport family protein): is active in, IBA | located in, IDA PMID:29390074

Genes annotated directly: is active in, IBA (15):
AT1G05520 AT1G18830 AT2G21630 AT3G23660 AT3G63460 AT4G14160 AT4G32640 AT5G43670 AT5G47480 AT5G47490 CEF ERMO2 SAR1B SAR2 SARA1A
